Transcription factor: MIXL1 (Mix paired-like homeobox)
Species: Homo sapiens
Database: ChEA3 tissue library, ovary
Content: genes co-expressed with the factor in samples of this tissue

Co-expressed genes (300):
RP1-164F3.8, ACOD1, MTND4P16, ADAM3A, MRPL57P8, AC062016.3, PACRGL, ZNF324B, VEZF1P1, ZNF583, CIROZ, RP11-472I20.6, CAPN3, AC009967.3, MT1B, PNPLA8, EIF5AP4, SLC41A2, STMND1, RPL7P35, GJB7, ZNF70, DCAF8L1, UBXN8, RP11-476C8.2,
TRIM6, RP11-429A20.2, ZNF596, SLC47A2, RBM22P13, NIFKP4, AC019178.2, RPL17P17, TRMT10B, AC004953.1, IL3, G6PC2, TUBE1, APOBEC2, AC016582.2, AC073551.1, PLA2G4B, RP11-618I10.4, KRT18P15, MAPK6P2, GMFBP1, DHX37, RP11-697H10.1, FGGY, RP11-38O14.5,
RP11-790I12.6, HLFP1, RPL32P35, TAAR3P, ARL6IP1P2, FRG2LP, SIGLEC30P, GRHL3, OR2T11, RP5-1000K24.2, SETP6, IFIT6P, CFL1P5, MAPK6P4, SMYD1, RP11-618N24.1, UGT1A12P, DGAT2, GLULP3, FAM227B, COX20, RP11-571M6.15, DLL4, RP11-151H2.3, PKD1L2,
MTND5P2, CPHL1P, RP11-545G3.2, ZNF385C, RP11-35N6.6, AC018463.4, AC013429.5, FNBP4, NHP2P1, ST13P2, TRBV12-4, NR3C2, RP11-308D16.2, RP11-680L20.1, TUBB8P6, TNPO1P1, RP11-488C13.1, FCN3, ANKRD7, FAM90A11, TMEM182, LRRFIP1P1, METTL15P1, RAB6D, RP11-324H7.1,
CTC-359D24.3, RP11-10A2.1, PLD5, SRARP, HMGN1P14, CECR2, NCAPGP1, DIPK2B, BOLL, RP11-110J1.2, TEX29, ORC4, CLVS1, PRPF18, CTA-246H3.8, UBE2D3P1, NODAL, TBCK, SULT1B1, SKP1P1, GLT1D1, BIVM-ERCC5, DRD1, GRAMD4P7, TPT1P5,
RP11-404G16.2, TMEM161B, CARD14, RPSAP48, RP11-346C16.1, KRT18P9, CH17-53B9.2, TAS2R30, SLC16A2, FRMPD1, TMEM220, STAT4, CEP19, PHB1P2, RPL5P5, GPR52, RP11-325E5.4, AC004386.4, RP11-354K4.1, SAR1AP1, PHB1P7, RPL21P122, MTMR8, ILDR2, OR6J1,
USP17L10, DUSP7, RP11-1221G12.2, FYTTD1P1, FCRL5, U47924.6, RP11-58E21.1, RPTN, C3orf22, CENPIP1, RPS4XP8, APOC4, PRR18, KIF4B, IVL, CTC-451P13.1, RP11-10O17.1, CTD-2104P17.1, FOXI2, ERICH5, CEP250, TBC1D13, LRRC37BP1, NADK2, AC005477.1,
RP11-357K9.2, TAS2R43, HSCB, FAM20A, LRRC63, TRGC1, ERCC4, DUX4L51, IGBP1P5, SLC26A8, SLC35D4, RP11-114M5.1, RP11-423H2.1, EIF3EP2, NEK2P4, TTC23, RPSAP21, ATE1OSP, FTOP1, GSC, ZFAT, KRT18P36, NEUROD6, ZSCAN22, SLITRK5,
QRSL1P3, CFL1P3, TEX101, BCO2, ADAMTS7P4, GPR37, FLJ42102, VPS33A, YWHAQP5, ENOSF1, MYL6BP1, ITK, LILRB5, BOLA2P2, RP4-775C13.1, MTATP8P1, HOXB13, THEM4, SLC4A1, RP11-345P4.6, ZNF646, RPSAP36, TBX6, RP5-1063M23.3, TMEM138,
DMGDH, RP3-370M22.8, DNAAF4, VSIG1, LRRC46, MTND5P11, SLCO1B7, RPP14, GBP1P1, BCL7B, RP11-568J23.1, MAN1C1, MTCO1P25, GATM, ZNF2, KLHL2, COX6B1P3, AKAP7, GOT2P2, PRPF39, TMEM169, GOT2, DNAJC30, CCDC170, MINAR2,
RP11-318A15.7, ATP6V0A1, PAAF1, BNIP3P41, TUBG2, OPA3, GOT2P3, CD48, LDHAL6A, RPL7AP34, AGGF1P1, SLC60A2P1, SLC71A3P, NME2P1, GS1-21A4.2, PSG3, FAM174B, KLHL7, NEIL1, MNS1, PSPN, GEMIN2, KPNA5, HLA-DRB7, C1GALT1,
MYO18A, PRPF38B, CACNA2D4, PLA2G6, OR51G2, RNF223, ABCG5, PGBD3, MTND4P26, ZNF835, SPARCL1, MACO1, HEMK1, NKAP, TXNDC15, MTMR12, AMDHD1, PCBD2, HSD17B13, PTCH2, AC006386.1, AC012005.1, CCND2P1, PA2G4P1, PALMD
